# GDP-fucose import into Golgi lumen

Organism: Danio rerio
Source: Gene Ontology annotations
Aspect: biological process
Evidence codes: IBA biological aspect of ancestor

The directed movement of GDP-fucose into the Golgi lumen. GDP-fucose is a substance composed of fucose in glycosidic linkage with guanosine diphosphate.

Genes annotated directly (1):
- slc35c1 (solute carrier family 35 member C1): involved in, IBA

Identifier: GO:0036085
Synonyms: GDP-fucose import into Golgi; GDP-fucose transport across Golgi membrane; GDP-fucose transport into Golgi lumen
Parent terms: is a GDP-fucose transmembrane transport; is a cytosol to Golgi apparatus transport
